Organism: Drosophila melanogaster
Source: TFLink, small-scale evidence

Targets (1):
- bab2 (bric a brac 2): electrophoretic mobility shift assay [REDfly]; PMID 23825964, 20965965

Transcription factor: rn (rotund)
